proton-transporting two-sector ATPase complex, proton-transporting domain
Saccharomyces cerevisiae S288C, Gene Ontology annotations

A protein complex that forms part of a proton-transporting two-sector ATPase complex and carries out proton transport across a membrane. The proton-transporting domain (F0, V0, or A0) includes integral and peripheral membrane proteins.

Identifier: GO:0033177
Parent terms: is a membrane protein complex; part of proton-transporting two-sector ATPase complex
Child terms with annotated genes: proton-transporting V-type ATPase, V0 domain (9)
Aspect: cellular component
Evidence codes: IEA electronic annotation

Genes annotated directly: part of, IEA (4):
- OLI1 (F0 ATP synthase subunit c)
- VMA16 (H(+)-transporting V0 sector ATPase subunit c'')
- VMA11 (H(+)-transporting V0 sector ATPase subunit c')
- VMA3 (H(+)-transporting V0 sector ATPase subunit c)

Further genes annotated to more specific terms (6):
VPH1 VOA1 YPR170W-B VMA6 VMA9 STV1
